Organism: Xenopus laevis
Source: Gene Ontology annotations
Aspect: cellular component
Evidence codes: IEA electronic annotation

Genes annotated directly: located in, IEA (4):
- pkp1.L (plakophilin 1 L homeolog)
- pkp1.S (plakophilin 1 S homeolog)
- ppl.L (periplakin L homeolog)
- ppl.S (periplakin S homeolog)

GO term: cornified envelope
A type of plasma membrane that has been modified through addition of distinct intracellular and extracellular components, including ceramide, found in cornifying epithelial cells (corneocytes).
Identifier: GO:0001533
Parent terms: is a plasma membrane
